# mitotic nuclear membrane disassembly

Organism: Mus musculus
Source: Gene Ontology annotations
Aspect: biological process
Evidence codes: IEA electronic annotation; ISO sequence orthology; ISS sequence or structural similarity

The mitotic cell cycle process in which the controlled partial or complete breakdown of the nuclear membranes during occurs during mitosis.

Genes annotated directly (5):
- Cdc25a (cell division cycle 25A): acts upstream of or within, ISO
- Cdk1 (cyclin dependent kinase 1): involved in, IEA; ISO
- Chek1 (checkpoint kinase 1): acts upstream of or within, ISO
- Dctn1 (dynactin 1): involved in, ISS; IEA; ISO
- Wee1 (WEE 1 homolog 1 (S. pombe)): acts upstream of or within, ISO

Identifier: GO:0007077
Synonyms: mitotic nuclear envelope breakdown
Parent terms: is a nuclear membrane disassembly; is a mitotic cell cycle process
